Organism: Homo sapiens
Source: miEAA, miRTarBase mature

microRNAs (25):
hsa-miR-1260b, hsa-miR-20b-5p, hsa-miR-2277-3p, hsa-miR-3148, hsa-miR-323a-5p, hsa-miR-335-5p, hsa-miR-3662, hsa-miR-4421, hsa-miR-4668-5p, hsa-miR-515-5p, hsa-miR-519d-5p, hsa-miR-519e-5p, hsa-miR-542-3p, hsa-miR-5584-5p, hsa-miR-5695, hsa-miR-5699-3p, hsa-miR-580-5p, hsa-miR-593-3p, hsa-miR-624-3p, hsa-miR-6748-3p, hsa-miR-6818-3p, hsa-miR-6845-3p, hsa-miR-6895-3p, hsa-miR-876-3p, hsa-miR-93-3p

microRNA set: EPHB4
